Organism: Caenorhabditis elegans
Source: Alliance of Genome Resources disease annotations
Evidence codes: IEA electronic annotation

Associated genes (7):
- ced-2 (Cell death abnormality protein 2;SH3 domain-containing protein): marker via orthology, IEA based on CRKL (Hsa)
- mre-11 (Double-strand break repair protein mre-11): implicated via orthology, IEA based on MRE11 (Sce)
- nex-2 (Annexin): marker via orthology, IEA based on ANXA7 (Hsa)
- nhl-2 (B box-type domain-containing protein): implicated via orthology, IEA based on PML (Hsa)
- rsp-1 (putative splicing factor, arginine/serine-rich 1): marker via orthology, IEA based on SRSF6 (Hsa)
- rsp-2 (putative splicing factor, arginine/serine-rich 2): marker via orthology, IEA based on SRSF6 (Hsa)
- snai-1 (C2H2-type domain-containing protein): implicated via orthology, IEA based on Snai1 (Mmu)

Further genes annotated to more specific terms (49):
rga-8, syf-3, egl-15, src-2, K03B8.6, srp-2, wrt-4, age-1, gst-23, cku-80, zmp-5, mgl-2, wrt-6, nhr-48, hif-1, par-4, sta-1, bcmo-1, hog-1, tyr-1, daf-1, tra-1, ddr-2, ptc-1, bcmo-2,
fcd-2, F39H12.3, srp-8, daf-12, elp-1, tyr-5, trt-1, src-1, srp-7, hlh-30, cku-70, wrt-7, chaf-2, wrt-8, tyr-3, srp-6, wrt-1, cdk-4, tyr-2, ddx-17, gst-10, lin-45, ptc-3, sma-6

Disease: skin cancer
An integumentary system cancer located in the skin that is the uncontrolled growth of abnormal skin cells.
Identifier: DOID:4159
Synonyms: cancer of skin; cancer of the skin; CA - skin cancer; malignant neoplasm of skin; melanoma and non-melanoma skin cancer; skin cancers
Parent terms: is a integumentary system cancer; is a Skin Neoplasms
Child terms with annotated genes: skin carcinoma (24); skin melanoma (27)
